Gene set: HNRNPK
Species: Homo sapiens
Database: Enrichr library BioPlex 2017
Set type: proteins that physically interact with the named protein or belong to its complex
Resource: http://bioplex.hms.harvard.edu/

Genes (10):
- SNX9 (sorting nexin 9)
- KLHL23 (kelch like family member 23)
- PLCG1 (phospholipase C gamma 1)
- CASP2 (caspase 2)
- FNBP1L (formin binding protein 1 like)
- YARS2 (tyrosyl-tRNA synthetase 2)
- TRMT61B (tRNA methyltransferase 61B)
- TRMT1L (tRNA methyltransferase 1L)
- PRMT8 (protein arginine methyltransferase 8)
- SNX33 (sorting nexin 33)
